Organism: Homo sapiens
Source: Enrichr library Jensen TISSUES (part 1 of 2)
Set type: genes or proteins expressed in a tissue or cell type
Resource: http://tissues.jensenlab.org/

Genes (4257):
61E3 A1CF A2M AADAT AAMDC AARS1 AARS2 AASDHPPT AATF ABAT ABCA13 ABCA2 ABCA5 ABCA8 ABCC1 ABCD3 ABCE1 ABHD14B ABHD17A ABHD18 ABI3BP ABITRAM ABL1 ABLIM1 ABRACL
ABTB1 AC115618 ACAA1 ACADS ACADVL ACAT1 ACAT2 ACIN1 ACLY ACP1 ACSL1 ACTA2 ACTN1 ACTR10 ACTR1A ACTR1B ACTR2 ACTR3 ACYP2 ADAM10 ADAM32 ADAM9 ADAMTS1 ADAMTS15 ADAMTS18
ADAMTS19 ADAMTS3 ADAMTSL3 ADAMTSL4 ADAR ADCY3 ADCY5 ADD1 ADD3 ADGRF5 ADGRG6 ADH4 ADH5 ADI1 ADIPOR1 ADIPOR2 ADIRF ADM ADNP ADO ADPGK ADRA2C ADRM1 ADSL AEBP1
AEBP2 AFF1 AFF4 AFG2A AFTPH AGAP1 AGAP3 AGO2 AGPAT1 AGPAT3 AGPAT5 AGR3 AGT AGXT2 AHCY AHCYL1 AHNAK AHR AHSA1 AHSA2P AIDA AIG1 AIMP1 AIP AK1
AK5 AK7 AKAP11 AKAP12 AKAP13 AKAP8 AKIP1 AKIRIN2 AKR1A1 AKR1B1 AKR1E2 AKR7A2 AKTIP ALAD ALCAM ALDH1A1 ALDH2 ALDH3A2 ALDH6A1 ALDH7A1 ALDH9A1 ALDOC ALG5 ALK ALKBH5
ALS2CL AMD1 AMMECR1 AMN AMOTL2 AMPD2 AMT AMZ2 ANAPC11 ANAPC13 ANAPC5 ANAPC7 ANG ANGEL1 ANK2 ANK3 ANKAR ANKHD1 ANKRD10 ANKRD13C ANKRD16 ANKRD20A1 ANKRD24 ANKRD30B ANKRD31
ANKRD35 ANKRD42 ANKS1A ANO8 ANP32A ANP32B ANP32E ANXA1 ANXA11 ANXA4 ANXA5 ANXA6 ANXA7 AOPEP AP1B1 AP1S3 AP2A1 AP2B1 AP2M1 AP2S1 AP3B1 AP3D1 AP3S1 APC2 APEX1
APLNR APLP1 APLP2 APMAP APOD APOE APOL1 APOL2 APOL3 APOO APP APRT AQP1 ARCN1 ARF1 ARF3 ARF4 ARF5 ARFGAP1 ARFGAP3 ARFGEF3 ARFIP2 ARFRP1 ARGLU1 ARHGAP1
ARHGAP10 ARHGAP15 ARHGAP17 ARHGAP18 ARHGAP21 ARHGAP22 ARHGAP29 ARHGAP33 ARHGAP35 ARHGAP4 ARHGAP42 ARHGAP45 ARHGDIB ARHGEF1 ARHGEF10 ARHGEF10L ARHGEF12 ARHGEF2 ARHGEF25 ARHGEF4 ARHGEF6 ARID1A ARID5B ARK2C ARK2N
ARL13A ARL2BP ARL3 ARL5A ARL6IP1 ARL6IP4 ARL6IP5 ARL8B ARMC5 ARMCX1 ARMCX3 ARMCX6 ARNT2 ARPC1A ARPC2 ARPC3 ARPC4 ARPC5 ARPP19 ARRDC1 ARRDC1-AS1 ARRDC2 ARSG ARSK ARTN
ARV1 ARVCF AS3MT ASAH1 ASAP1 ASAP2 ASAP3 ASB8 ASH2L ASIC4 ASL ASMTL ASNS ASPA ASPH ASS1 ASXL2 ATAT1 ATF3 ATF4 ATG12 ATG13 ATG2A ATG3 ATG4D
ATG9A ATIC ATOH8 ATOSA ATOX1 ATP11B ATP13A3 ATP13A4 ATP1A1-AS1 ATP1A2 ATP1B2 ATP1B3 ATP2A2 ATP2B4 ATP5F1A ATP5F1B ATP5F1D ATP5F1E ATP5IF1 ATP5MC2 ATP5MC3 ATP5MF ATP5MG ATP5MJ ATP5MK
ATP5PB ATP5PD ATP5PF ATP5PO ATP6AP1 ATP6AP2 ATP6V0B ATP6V0C ATP6V0D1 ATP6V0E1 ATP6V0E2 ATP6V1A ATP6V1B2 ATP6V1D ATP6V1F ATP6V1G1 ATP8A1 ATP8A2 ATP8B4 ATP9A ATPAF1 ATRAID ATRNL1 ATRX ATXN10
ATXN2L AUP1 AUTS2 AVPI1 AWAT1 AZGP1 AZIN1 B2M B3GAT1 B3GLCT B3GNT1 B3GNT4 B4GALT4 B4GALT5 BAALC BABAM1 BACE1 BAG1 BAG3 BAG6 BAHD1 BAIAP2 BANF1 BAP1 BASP1
BAZ1B BAZ2A BAZ2B BBLN BBS1 BBS2 BBX BCAP31 BCAS1 BCAS2 BCAT2 BCL11A BCL2 BCL2L1 BCL2L13 BCL6 BCL7C BCLAF1 BCOR BCR BECN1 BEND5 BEST1 BEX1 BEX3
BEX4 BHLHE40 BHLHE41 BICRA BIN1 BIRC2 BIRC6 BIVM BLCAP BLOC1S1 BLOC1S6 BLTP1 BLTP3B BLVRB BMERB1 BMI1 BMP6 BNC2 BNIP3 BNIP3L BOC BOK BPHL BPTF BRD2
BRD3 BRD4 BRD7 BRD8 BRD9 BRI3 BRMS1L BROX BRWD3 BSDC1 BTAF1 BTBD1 BTBD3 BTBD6 BTF3L4 BTG1 BTG2 BTN3A1 BTN3A3 BTNL3 BUB3 BUD31 BZW1 BZW2 C11ORF48
C11orf58 C11orf68 C12orf57 C12orf76 C14orf39 C15orf61 C16orf78 C19orf53 C1D C1orf115 C1orf122 C1orf198 C1orf35 C1orf52 C1orf56 C1orf87 C1QA C1QB C1QTNF6 C1R C1S C2CD2 C2orf69 C3 C3orf18
C5orf15 C5orf24 C6ORF50 C6orf62 C7 C8orf33 C9orf85 CA14 CA2 CAB39 CABIN1 CACYBP CADM1 CADM3 CAGE1 CALCOCO1 CALCOCO2 CALD1 CALM1 CALM2 CALM3 CALR CALU CAMK2N2 CAMKK2
CAMLG CAMTA1 CANT1 CANX CAP1 CAPN12 CAPN2 CAPNS1 CAPRIN1 CAPRIN2 CAPS2 CAPZA1 CAPZA2 CAPZB CARHSP1 CARM1 CARMIL2 CARMIL3 CARNS1 CARS1 CASC3 CASD1 CASK CASKIN2 CASP8
CASP9 CAST CAT CAV1 CAV2 CAVIN1 CAVIN3 CBFB CBR1 CBX1 CBX2 CBX3 CBX5 CBX6 CBX7 CCAR1 CCDC110 CCDC117 CCDC120 CCDC148 CCDC157 CCDC18 CCDC186 CCDC25 CCDC28A
CCDC47 CCDC50 CCDC62 CCDC71 CCDC73 CCDC8 CCDC83 CCDC85A CCDC85B CCDC9 CCDC90B CCDC92 CCER1 CCL2 CCN1 CCN2 CCNC CCND2 CCND3 CCNDBP1 CCNG1 CCNI CCNL1 CCNP CCNY
CCS CCT2 CCT3 CCT4 CCT5 CCT6A CCT7 CCT8 CD109 CD14 CD151 CD164 CD2BP2 CD44 CD46 CD47 CD53 CD59 CD6 CD63 CD74 CD81 CD83 CD9 CD99
CD99L2 CDAN1 CDC123 CDC14B CDC16 CDC20 CDC42 CDC42BPA CDC42SE2 CDH1 CDH13 CDH19 CDHR3 CDIPT CDK10 CDK11A CDK12 CDK17 CDK2AP1 CDK2AP2 CDK4 CDK5RAP1 CDK5RAP3 CDKN1A CDKN1B
CDKN1C CDNF CDO1 CDRT15 CDV3 CEACAM19 CEBPB CEBPD CELF1 CELF2 CELF3 CELF4 CEMIP CEMIP2 CENPB CENPBD1P CENPH CENPK CENPL CENPS-CORT CEP104 CEP128 CEP19 CEP20 CEP57L1
CEP85L CERKL CERS6 CES2 CETN2 CETN3 CFAP298 CFAP300 CFAP36 CFAP410 CFAP43 CFAP45 CFAP58 CFAP97D1 CFB CFDP1 CFH CGAS CHAC2 CHCHD3 CHCT1 CHD1L CHD4 CHD8 CHID1
CHL1 CHLSN CHMP1A CHMP2B CHMP3 CHMP4A CHMP4B CHMP5 CHMP7 CHORDC1 CHP1 CHPF CHPT1 CHRDL1 CHRNB2 CHST15 CHST2 CHST9 CHURC1-FNTB CIAO2A CIAO2B CIAPIN1 CIC CIDEB CILP
CIMIP2A CIMIP2C CIRBP CIZ1 CKAP4 CKAP5 CKB CKS2 CLASP2 CLASRP CLCN3 CLCN7 CLDN15 CLDN5 CLDND1 CLEC18C CLEC2B CLEC3B CLEC4F CLIC1 CLIC4 CLINT1 CLIP2 CLIP3 CLK1
CLK2 CLK3 CLNK CLNS1A CLSTN1 CLTA CLTC CLTRN CLU CLUH CMC2 CMC4 CMPK1 CMPK2 CMTM6 CMTM7 CMTR1 CNBP CNDP2 CNGB3 CNIH1 CNN3 CNOT1 CNOT2 CNOT7
CNOT9 CNP CNPY2 CNPY3 CNPY4 CNRIP1 CNST CNTF CNTN4 CNTNAP1 CNTRL COA4 COASY COG1 COG5 COG6 COG8 COL11A2 COL14A1 COL15A1 COL16A1 COL18A1 COL1A1 COL1A2 COL24A1
COL27A1 COL28A1 COL3A1 COL4A1 COL4A2 COL5A3 COL6A1 COL6A2 COL6A3 COL9A3 COLGALT1 COMMD2 COMMD3 COMMD7 COMP COMT COPA COPB1 COPB2 COPE COPG1 COPRS COPS2 COPS5 COPS6
COPS7A COPS8 COPS9 COPZ1 COQ5 COQ9 CORO2B COTL1 COX14 COX17 COX4I1 COX5A COX5B COX6A1 COX6B1 COX6C COX7A1 COX7A2 COX7A2L COX7B COX7C COX8A COXFA4 CPAP CPE
CPN2 CPNE3 CPSF2 CPSF7 CPT1A CPT1B CPTP CRACDL CRAT CRBN CRCP CREB3L1 CREB3L2 CREB3L3 CREBL2 CREG1 CRELD2 CRIM1 CRIP1 CRIP2 CRISPLD2 CRK CRMP1 CRTAC1 CRTC3
CRY2 CRYAB CRYL1 CS CSDE1 CSE1L CSF1R CSGALNACT2 CSK CSMD3 CSNK1A1 CSNK1D CSNK1E CSNK1G2 CSNK2B CSPP1 CSRNP1 CSRP1 CSRP2 CST3 CSTB CSTF2 CSTF3 CSTPP1 CTBP1
CTBP2 CTDNEP1 CTDSP1 CTDSP2 CTNNA1 CTNNAL1 CTNNB1 CTNND1 CTNS CTSA CTSB CTSC CTSD CTSF CTSH CTSK CTSL CTTN CUBN CUEDC2 CUL3 CUL5 CUTA CUX1 CWC22
CXADR CXCL12 CXCR4 CYB561D1 CYB5A CYB5R2 CYB5R3 CYBC1 CYC1 CYCS CYFIP1 CYFIP2 CYGB CYP1B1 CYP27A1 CYP2A7 CYP4F12 CYP51A1 CYRIB CYSLTR2 CYSTM1 CYTH2 CZIB DAAM2 DAB1
DACH1 DAD1 DAG1 DAP3 DARS1 DAW1 DAZAP1 DAZAP2 DBNDD2 DCAF4L1 DCAF7 DCBLD1 DCDC2 DCLK3 DCN DCP2 DCTN1 DCTN2 DCTN3 DCTN5 DCTN6 DCXR DDAH1 DDAH2 DDB1
DDB2 DDHD1 DDHD2 DDIT3 DDIT4 DDOST DDR1 DDR2 DDRGK1 DDX1 DDX17 DDX18 DDX19B DDX21 DDX24 DDX39A DDX3X DDX42 DDX46 DDX47 DDX49 DDX5 DDX50 DDX53 DDX54
DDX55 DDX56 DDX59 DECR1 DECR2 DEGS1 DEK DELE1 DENND2B DENND4B DENND4C DENND5A DENR DEPP1 DERA DERL2 DEUP1 DEXI DFFA DGAT2L6 DGCR2 DGCR6 DGKD DGKE DGLUCY
DHCR24 DHFR DHRS1 DHRS3 DHRS4 DHRS7 DHRSX DHX15 DHX16 DHX30 DHX32 DHX36 DHX40 DHX9 DICER1 DIP2C DIRC1 DIXDC1 DKC1 DKK3 DLC1 DLD DMD DMGDH DMKN
DMRT2 DMRTB1 DMTN DMWD DMXL1 DNAAF5 DNAH17 DNAH6 DNAI3 DNAJA1 DNAJB1 DNAJB2 DNAJB6 DNAJB9 DNAJC2 DNAJC24 DNAJC4 DNASE1 DNM1 DNMBP DNMT1 DNTTIP1 DNTTIP2 DOCK1 DOCK11
DOCK3 DOCK7 DOCK9 DOHH DPH1 DPM1 DPM3 DPP7 DPP8 DPP9 DPY19L4 DPY30 DPYSL2 DRAM2 DRAP1 DRC1 DRC2 DRC4 DRG1 DSCR4 DSEL DST DSTN DTD2 DTNBP1
DTX4 DUOX2 DUS2 DUSP1 DUSP22 DUSP26 DUSP3 DUSP6 DUT DVL1 DVL3 DXO DYDC1 DYDC2 DYNC1H1 DYNC1I2 DYNC1LI2 DYNC2I2 DYNLL1 DYNLRB1 DYNLT1 DYNLT2 DYNLT3 E7EQL1 EAF1
EAPP EBAG9 ECE1 ECH1 ECHS1 ECM2 ECPAS ECRG4 EDF1 EDIL3 EDRF1 EEF1B2 EEF1D EEF2 EEIG1 EFCAB13 EFCAB14 EFEMP1 EFHD1 EFHD2 EFNA1 EFNB2 EFR3A EFS EFTUD2
EGFL8 EGFLAM EGR1 EGR4 EHBP1 EHD4 EI24 EIF1 EIF1AX EIF1B EIF2AK1 EIF2AK4 EIF2B2 EIF2S1 EIF2S2 EIF3A EIF3B EIF3CL EIF3D EIF3E EIF3F EIF3G EIF3H EIF3I EIF3K
EIF3L EIF3M EIF4A1 EIF4A2 EIF4A3 EIF4B EIF4G1 EIF4G2 EIF4H EIF5 EIF5A EIF5B EIF6 ELAVL1 ELAVL3 ELMO1 ELMOD2 ELOB ELOC ELOF1 ELOVL5 ELP1 ELP3 EMC2 EMC3
EMC7 EML4 EML6 EMP1 ENAH ENDOD1 ENO1 ENOPH1 ENPP2 ENSA ENTREP3 ENY2 EOMES EPAS1 EPB41L2 EPB41L5 EPHB3 EPHB4 EPHX1 EPM2AIP1 EPRS1 EPS15 EPS8 ERAP1 ERBB3
ERBIN ERCC1 ERGIC1 ERGIC2 ERGIC3 ERH ERI1 ERLEC1 ERP29 ERP44 ERV3-1 ESCO2 ESD ESPN ESRRA ESYT1 ESYT2 ETFA ETFB ETFRF1 ETHE1 ETNPPL ETS2 ETV3 ETV7
EVA1A EVI2A EVL EVPL EWSR1 EXOC3L2 EXOC4 EXOSC3 EXOSC7 EZH1 EZR F3 F8A1 F8A2 FA2H FAAP20 FABP5 FADS1 FADS2 FAH FAHD2B FAIM2 FAM107A FAM107B FAM111A
FAM111B FAM114A1 FAM120A FAM133A FAM13B FAM153B FAM156A FAM162B FAM168A FAM171A1 FAM174A FAM184A FAM193B FAM20B FAM222A FAM229B FAM32A FAM3C FAM3D FAM50A FAM53B FAM53C FAM81B FAM89B FAM8A1
FANCL FANK1 FARSB FASN FASTK FAT1 FAT4 FAU FBH1 FBL FBLN1 FBLN2 FBLN5 FBRS FBXL12 FBXL3 FBXL5 FBXL7 FBXO16 FBXO34 FBXO7 FBXO8 FBXO9 FBXW11 FBXW4
FBXW8 FBXW9 FCGBP FCGR2A FCGRT FDFT1 FDPS FEM1C FERD3L FERMT2 FEZ1 FEZ2 FGD1 FGF1 FGFR1 FGFR3 FGL2 FHIT FHL1 FIG4 FKBP15 FKBP1A FKBP1C FKBP2 FKBP3
FKBP4 FKBP8 FKBP9 FLII FLNA FLNB FLOT1 FLOT2 FLRT2 FLYWCH2 FMN1 FMNL2 FMO2 FMOD FN1 FNBP1 FNBP1L FNBP4 FNIP1 FNTA FOLR1 FOLR2 FOS FOSL2 FOXA3
FOXC1 FOXJ1 FOXJ2 FOXJ3 FOXN3 FOXO1 FOXO3 FOXO4 FOXP1 FPGS FRA10AC1 FRG1 FRMD5 FRYL FSCB FSCN1 FSD1L FSTL1 FSTL5 FTH1 FTO FUBP1 FUNDC1 FURIN FUS
FUT3 FUT7 FUT8 FUZ FXR1 FXR2 FXYD1 FXYD3 FXYD6 FYB1 FYN FYRD1 G3BP1 G6PC3 GAB3 GAB4 GABARAP GABARAPL2 GABARAPL3 GABBR1 GABPB2 GABRR2 GADD45A GADD45B GADD45GIP1
GAK GALC GALNT11 GALNT17 GALNT2 GALNTL5 GALNTL6 GAMT GANAB GANC GAPVD1 GAR1 GAREM2 GARS1 GAS2 GAS2L1 GAS7 GATAD2B GATD3 GATM GBP4 GBP7 GCC2 GCOM1 GCSH
GDE1 GDF11 GDI1 GDI2 GDPD1 GDPD2 GEMIN5 GET1 GET4 GFAP GFER GFOD1 GGA1 GGACT GGCT GH2 GHITM GIGYF2 GIMAP7 GINM1 GINS2 GIPC1 GIT1 GJA1 GKAP1
GLDC GLDN GLG1 GLI3 GLMP GLO1 GLOD4 GLP1R GLRX2 GLRX5 GLS2 GLT8D1 GLUD2 GLUL GM2A GMFB GMPS GNA11 GNA14 GNAI2 GNAI3 GNAQ GNB1 GNE GNG12
GNG5 GNG5B GNL1 GNL3 GNPAT GNPDA1 GNPTG GNS GOLGA3 GOLGA7 GOLM2 GOLPH3 GON7 GORASP2 GOT1 GOT2 GPAT4 GPBP1 GPBP1L1 GPC3 GPC5 GPD1L GPI GPM6A GPM6B
GPNMB GPR107 GPR137B GPR153 GPRC5B GPSM1 GPX1 GPX3 GPX4 GRAMD2A GRAMD2B GRB2 GRB7 GRHPR GRIA2 GRINA GRIPAP1 GRK6 GRM4 GRN GRPEL2 GRTP1 GSK3A GSN GSS
GSTA4 GSTK1 GSTM3 GSTO1 GSTP1 GSTZ1 GTF2A2 GTF2E2 GTF2F1 GTF2F2 GTF2H5 GTF2I GTF3C1 GTF3C2 GTF3C4 GTSF1L GUCA2A GUCY1A1 GUK1 GUSB GYG1 GYPC H1-0 H1-10 H1-2
H1-8 H2AC21 H2AC25 H2AC6 H2AX H2AZ1 H2AZ2 H2BC21 H2BC26 H2BW2 H3-3A H3-3B H3-5 H3BLX2 H4C3 HACD2 HADH HADHA HADHB HAGH HAGHL HAMP HAT1 HAX1 HBEGF
HCFC1R1 HCLS1 HDAC1 HDAC2 HDAC3 HDAC6 HDAC7 HDAC8 HDDC2 HDGFL1 HDHD5 HDLBP HEATR5A HEBP1 HEBP2 HECA HECTD1 HELQ HEMGN HERC4 HERPUD1 HES1 HEXB HEY1 HGS
HGSNAT HIF1A HIGD1A HILPDA HINT1 HIPK2 HIVEP2 HK1 HLA-DMA HLA-DMB HLA-DPB1 HLA-DRA HLA-DRB1 HLA-DRB5 HLA-E HLCS HLTF HMBOX1 HMGA1 HMGB2 HMGCL HMGN1 HMGN3 HMGN4 HMX1
HMX3 HNRNPA0 HNRNPA2B1 HNRNPA3 HNRNPAB HNRNPC HNRNPD HNRNPDL HNRNPH1 HNRNPH2 HNRNPH3 HNRNPK HNRNPL HNRNPM HNRNPR HNRNPU HNRNPUL1 HNRNPUL2 HOPX HORMAD1 HOXB2 HOXC13 HOXC6 HP1BP3 HPCAL1
HPF1 HPS5 HPS6 HRAS HRNR HS3ST2 HS6ST2 HSBP1 HSD17B11 HSD17B12 HSD17B4 HSF4 HSP90AA1 HSP90AB1 HSP90B1 HSPA12A HSPA12B HSPA1A HSPA1B HSPA2 HSPA5 HSPA6 HSPA8 HSPA9 HSPB1
HSPB2 HSPB8 HSPBP1 HSPD1 HSPE1 HSPG2 HSPH1 HTATSF1 HTR6 HTRA1 HTT HUWE1 HYOU1 IARS1 IARS2 ICAM1 ICE1 ID1 ID2 ID3 ID4 IDH1 IDH3B IER2 IER3
IER3IP1 IER5 IFFO1 IFI16 IFI27 IFI30 IFI35 IFITM1 IFNAR2 IFNGR1 IFNGR2 IFNK IFRD1 IFT80 IGBP1 IGF2 IGF2BP2 IGFBP3 IGFBP4 IGFBP5 IGFBP6 IGFBP7 IGSF5 IGSF8 IGSF9
IK IKZF1 IL17B IL17RE IL18BP IL1R1 IL22RA2 IL34 IL6ST ILF3 ILK ILKAP ILRUN IMMP2L IMMT IMP3 IMP4 IMPA1 INF2 INO80B INPP1 INPP5A INPP5E INPP5F INSIG1
INSR INTS10 INTS3 IP6K2 IPO13 IPO5 IPO7 IPO9 IQCC IQCJ IQGAP1 IQGAP3 IQSEC1 IQSEC2 IRAK1 IRF2BP1 IRF3 IRS2 IRX3 ISCU ISG15 ISL2 ISLR ISY1 ITGA10
ITGA5 ITGA6 ITGA7 ITGA9 ITGAE ITGAL ITGAV ITGB1 ITGB1BP1 ITGB2 ITGB4 ITGB5 ITIH2 ITIH5 ITM2A ITM2B ITM2C ITPK1 ITPKB ITPRID2 ITPRIP IVNS1ABP IWS1 JADE1 JAK1
JAM2 JCAD JMJD1C JOSD1 JPT2 JSRP1 JTB JUNB JUND JUP KANK1 KANK2 KARS1 KAT2A KAT2B KAT6A KAT8 KATNIP KAZN KCMF1 KCNA6 KCNAB2 KCNG4 KCNH3 KCNH6
KCNK12 KCNN4 KCNS1 KCNT2 KCTD1 KCTD12 KCTD7 KDELR2 KDM1B KDM2A KDM3A KDM4A KDM4B KDM5C KDSR KEAP1 KGD4 KHDC4 KHDRBS1 KHDRBS2 KHDRBS3 KHSRP KIAA0232 KIAA0319L KIAA0930
KIAA1143 KIAA1191 KIAA1586 KIAA1958 KIDINS220 KIF13A KIF13B KIF1B KIF1C KIF21A KIF23 KIF27 KIF3B KIF5B KIF5C KIFBP KIRREL2 KLC1 KLF14 KLF16 KLF2 KLF4 KLF6 KLF9 KLHDC2
KLHDC3 KLHL2 KLHL38 KLHL9 KLK1 KLK9 KMT2E KMT5C KPNA6 KPNB1 KRAS KRT10 KRT14 KRTAP3-2 KRTAP4-2 KTN1 KYAT3 L1CAM LACTB LAMA1 LAMA2 LAMA4 LAMA5 LAMB1 LAMB2
LAMB4 LAMC1 LAMP1 LAMP2 LAMTOR1 LAMTOR3 LAMTOR5 LANCL1 LAP3 LAPTM4A LAPTM4B LAPTM5 LARP1 LARP1B LARP4 LARP6 LARP7 LARS1 LAS1L LASP1 LBR LBX2 LCLAT1 LCMT1 LCN8
LDB2 LDHA LDOC1 LEMD2 LEMD3 LENG1 LENG8 LEPROT LGALS1 LGALS3 LGALS3BP LGALS9 LHFPL2 LHFPL6 LHPP LHX8 LILRA4 LIMCH1 LIME1 LIMS1 LIMS2 LIMS4 LIN28B LIN54 LIPA
LIPE LIPI LIPJ LIPM LITAF LMAN2L LMBR1L LMBRD1 LMNA LMNTD1 LMO2 LMO4 LMOD3 LMTK1 LMTK3 LOC101060037 LONP1 LONP2 LPAR1 LPIN1 LPL LPP LRCH4 LRIG1 LRP1
LRP10 LRP11 LRP4 LRPAP1 LRPPRC LRR1 LRRC39 LRRC47 LRRC4C LRRC58 LRRC59 LRRC7 LRRC8A LRRC8D LRRCC1 LRRFIP1 LRRIQ1 LRRIQ3 LRRK2 LRSAM1 LSAMP LSG1 LSM1 LSM3 LSM5
LSM6 LSM7 LSMEM2 LSP1 LTA4H LTAP1 LTBP2 LTBP3 LTBR LUC7L2 LUC7L3 LUM LUZP1 LVRN LYPLA1 LYSMD1 LYSMD4 LZIC LZTR1 MAB21L4 MACF1 MACROH2A1 MAEA MAF MAFF
MAGED1 MAGED2 MAGEH1 MAGI2 MAGI3 MAL MAN2A1 MAN2A2 MAN2B2 MANF MAOB MAP10 MAP1A MAP1B MAP1LC3B MAP1LC3B2 MAP2K2 MAP2K3 MAP2K5 MAP3K11 MAP4 MAP4K4 MAP7D1 MAPK1IP1L MAPK6
MAPK8IP1 MAPK8IP3 MAPKAPK2 MAPKAPK3 MAPKBP1 MAPRE1 MAPRE2 MARCHF4 MARCHF6 MARCHF7 MARCKS MARF1 MARK3 MARK4 MARS1 MARVELD3 MAST2 MAT2A MAT2B MATN2 MATR3 MAX MBD1 MBD3 MBD4
MBL2 MBNL1 MBNL2 MBOAT2 MBOAT7 MBP MBTPS1 MCAM MCC MCCC1 MCCD1 MCFD2 MCL1 MCM7 MCTP1 MCUR1 MDH1 MDH2 ME1 MEA1 MEAF6 MED10 MED13 MED29 MEGF9
MEPCE MEST METAP1 METAP2 METTL14 METTL15 METTL21A METTL26 METTL3 METTL5 METTL9 MFAP3L MFF MFGE8 MFN2 MFRP MFSD1 MFSD2A MGAT1 MGLL MGP MGST1 MGST2 MGST3 MIA
MIB1 MICOS13 MICU1 MID1IP1 MIDN MIEN1 MIF MIIP MIMS2 MINDY2 MIPOL1 MIS18BP1 MISO1 MISP MITF MKNK1 MKNK2 MKRN1 MKRN2 MLEC MLF2 MLH1 MLPH MMADHC MME
MMGT1 MMP19 MMP2 MMP25 MMS19 MND1 MNMIP1 MNT MOAP1 MOB1A MOBP MOGAT3 MON1A MORC2 MORF4L1 MORF4L2 MOSPD3 MPC1 MPC2 MPDZ MPHOSPH6 MPP1 MPPED1 MPST MPV17

Set: Olfactory_bulb
